Organism: Homo sapiens
Source: Probes & Drugs

Targets (4):
- ADORA2A (adenosine A2a receptor): biochemical pActivity 6.48; cellular pActivity 5.34
- ADORA2B (adenosine A2b receptor): cellular pActivity 5.0
- GPR18 (G protein-coupled receptor 18): agonist; biochemical pActivity 6.25; cellular pActivity 6.14
- ADORA1 (adenosine A1 receptor): biochemical pActivity 4.6

Compound: PSB-KD107
